Transcription factor: Sox17 (SRY (sex determining region Y)-box 17) (part 2 of 2)
Species: Mus musculus
Database: UniBind robust binding sites
Method: ChIP-seq peaks with a well-placed motif match, within 1000 bases of a transcription start site; from most of the collection's experiments

Genes with a site, most supported first, continued:
Slc33a2, Gm35933, Gm49540, Gm36245, Txn2, Eif3d, Tst, Mpst, Cdc42ep1, Gga1, Csnk1e, Dmc1, Gtpbp1, Cbx6, Npcd, ENSMUSG00000116125, ENSMUSG00000105167, Rps19bp1, 8430426J06Rik, Xpnpep3, St13, Ep300, ENSMUSG00000080527, ENSMUSG00000103520, Rangap1,
Srebf2, Ndufa6, Poldip3, Rnu12, A4galt, Parvb, 5031439G07Rik, Gtse1, Gramd4, Zbed4, Creld2, Alg12, ENSMUSG00000093394, Hdac10, Plxnb2, C230037L18Rik, Arsa, Rabl2, Kif21a, Zcrb1, Pphln1, 4833422M21Rik, Slc38a1, Rpl10a-ps3, Kansl2,
Arf3, Prkag1, Lmbr1l, 4930578M01Rik, Tuba1c, Troap, Gm34284, Mcrs1, 1700120C14Rik, Bcdin3d, Smarcd1, Gm17058, Lima1, Gm49494, Larp4, ENSMUSG00000100084, Dip2b, Atf1, Tmt1a, AU021063, Krt83, Soat2, Aaas, Gm36246, Atp5mc2,
Mir688, Hoxc9, Copz1, Zfp263, Zfp597, ENSMUSG00000005983, Ift38, ENSMUSG00000103481, Gm15835, Ubald1, Rogdi, Ppl, AU021092, ENSMUSG00000096398, Hapstr1, ENSMUSG00000093251, Dexi, Snn, Txndc11, Bfar, Pphln1-ps1, Pla2g10os, Ntan1, ENSMUSG00000099314, Bmerb1,
Ifitm7, Gm49538, Yars2, Fgd4, Top3b, Gm49595, Mapk1, Mir130b, Mir301b, Ccdc116, Ydjc, Ube2l3, Tmem191, Snap29, Pi4ka, Thap7, Gm49785, Klhl22, Ess2, Gm49588, Tbx1, Septin5, Cldn5, Cdc45, Ufd1,
Iglj3, Iglc3, Iglj3p, B3gnt5, A930003A15Rik, ENSMUSG00000099233, Klhl24, Psmd2, Tmem41a, Liph, Tra2b, Etv5, Eif4a2, Gm26447, Gm24616, Bcl6, Gm37419, Gm4524, P3h2, 4632428C04Rik, Lsg1, Ppp1r2, Gm49404, Bdh1, Gm15743,
Gm46560, ENSMUSG00000116793, Ncbp2, Ncbp2as2, Pak2, Tfrc, Slc12a8, Kalrn, Hacd2, ENSMUSG00000116840, ENSMUSG00000052192, Parp9, Dtx3l, Wdr5b, Fam162a, Mix23, Fbxo40, Hgd, Gpr156, Gsk3b, Boc, Mir3081, Rmp64, Cd200l1, Tagln3,
Dppa4, Dppa2, Ift57, Nxpe3, Zbtb11, ENSMUSG00000102101, ENSMUSG00000076360, Senp7, Tbc1d23, Cldnd1, Epha6, ENSMUSG00000089685, Nsun3, Zfp654, Cggbp1, Gm21816, ENSMUSG00000115469, Adamts1, Hemk2, Rwdd2b, Usp16, Cct8, B130034C11Rik, Scaf4, Urb1,
Gm49614, Tmem50b, Gart, Gm30695, Cbr1, Cbr3, Gm48979, Vps26c, Brwd1, ENSMUSG00000117289, Lca5l, Prdm15, A630089N07Rik, Gm49797, T2, 1700010I14Rik, A230009B12Rik, Acat2, ENSMUSG00000085705, Smoc2, Gm5091, Pdcd2, Rgmb, ENSMUSG00000116944, Zfp960,
Lix1, Zfp52, Zfp946, 6330415G19Rik, Flywch2, ENSMUSG00000117488, Gm25092, ENSMUSG00000095266, Tedc2, E4f1, Pkd1, Nherf2, Tbl3, Jpt2, Telo2, Ube2i, Msln, Pigq, Capn15, 1700022N22Rik, Pgap6, Gm50275, ENSMUSG00000094969, Zbtb9, Gm50253,
Gm50295, Grm4, Gm16005, ENSMUSG00000086485, Snrpc, Tcp11, Gm50238, ENSMUSG00000002250, Gm49861, Srsf3, Gm16196, Trp53cor1, Mtch1, Tbc1d22b, Tmem217, Tmem217b, Gm28052, Rnf8, ENSMUSG00000098374, ENSMUSG00000117376, Gm50017, Gm15318, Wdr4, Gm50103, Gm38099,
Sik1, Gm50000, Hsf2bp, Rrp1b, Akap8l, Gm50038, Zfp811, Gm26693, Gm50051, Cyp4f41-ps, Zfp472, Zfp763, Cd320, Smim40, Gm19412, B3galt4, H2-K1, Brd2, Atf6b, Vars1, Ly6g6e, Csnk2b, Gpank1, Bag6, Aif1,
Ddx39b, Gm22589, H2-Q4, ENSMUSG00000079505, Pou5f1, ENSMUSG00000093921, Tubb5, Ppp1r10, Mir1894, H2-T13, Trim31, Zfp57, Gabbr1, Or2h15, Gm49857, Tnfrsf21, ENSMUSG00000117011, Pla2g7, Supt3, Slc29a1, Rsph9, Mad2l1bp, Gtpbp2, Cul9, Ptk7,
Cul7, Rpl7l1, Taf8, Ccnd3, Tbc1d5, Efhb, Kat2b, St6gal2, Pot1b, Fem1a, Mllt1, Gm49887, Slc25a23, Trip10, Nudt12, Fbxl17, Gm49866, Vapa, Lama1, Zbtb14, ENSMUSG00000117069, Gm20703, Tgif1, Gm9320, Mir1195,
Gm49902, Spdyaos, Wdr43, ENSMUSG00000117637, Birc6, Ltbp1, Gm26124, Cebpzos, Prkd3, Sos1, ENSMUSG00000117375, Plekhh2, Abcg8, Lrpprc, Ppm1b, 1110020A21Rik, Calm2, Epcam, Msh2, 1700116H05Rik, Foxn2, Gm38109, ENSMUSG00000117398, Gm50056, Nrxn1,
ENSMUSG00000073367, Crem, Cul2, Bambi, Jcad, Gm7523, Mib1, Gm49970, Impact, 4933424G05Rik, Kctd1, Gm50083, Ttr, Gm16090, Rnf125, Zfp397, Zfp35, Ino80c, Rprd1a, Celf4, Epb41l4aos, Gm23639, Fam13b, Fam53c, Hspa9,
Matr3, Paip2, Gm50163, Nrg2, Sra1, Wdr55, Hars1, Hars2, ENSMUSG00000065145, ENSMUSG00000073594, Pcdha12, Pcdhb22, 3222401L13Rik, Pcdhgb1, Pcdhga8, Gm37165, BC037039, Pcdh1, ENSMUSG00000089983, Dele1, 1700086O06Rik, Pcdh12, Rnf14, Gnpda1, Ndfip1,
Prelid2, Dpysl3, Dcp2, Trim36, ENSMUSG00000118002, Cdo1, Ppic, Cep120, 9330117O12Rik, Lmnb1, Marchf3, Adamts19, Dctn4, Ndst1, Slc6a7, Hmgxb3, Bvht, ENSMUSG00000097324, 2700046A07Rik, ENSMUSG00000118375, Nars1, Gm50338, Sec11c, Seh1l, Gm26910,
Mc5r, Ska1, BC031181, Gm50313, Katnal2, Atp5f1a, Haus1, Rbfaos, Ctdp1, Zfp236, Gm10524, 4930445N18Rik, Gm50416, Ptgr3, Zfp407, Timm21, Socs6, Cpt1a, Chka, ENSMUSG00000082848, Gstp3, Coro1b, Clcf1, ENSMUSG00000117873, Ctsf,
Bbs1, B4gat1, Gm50388, Rin1, ENSMUSG00000118263, Eif1ad, Banf1, Kat5, ENSMUSG00000098543, Slc25a45, Syvn1, Cdca5, Zfpl1, Men1, Gm14968, Plcb3, Ppp1r14b, Fkbp2, Otub1, Cox8a, Spindoc, ENSMUSG00000099923, Slc3a2, Tmem223, Polr2g,
Zbtb3, Hnrnpul2, Ttc9c, Bscl2, Tut1, Eef1g, Myrf, Tmem216, Ddb1, Tkfc, Gm6501, Zfp91, Lpxn, Gm44505, ENSMUSG00000109530, Psat1, Vps13a, ENSMUSG00000046388, Zfand5, Gm50300, Entrep1, ENSMUSG00000096796, Fxn, Gm34432, Dmrt2,
2610016A17Rik, D930032P07Rik, Rcl1, Ric1, A930007I19Rik, Il33, Cstf2t, Minpp1, Gm54639, Pten, Kif20b, Pcgf5, ENSMUSG00000087579, Cpeb3, ENSMUSG00000114796, Ccnj, Pik3ap1, Lcor, Frat2, Morn4, Golga7b, Hps1, Gm16244, Gm50323, ENSMUSG00000117958,
Scd2, Ndufb8, Hif1an, Slf2, Lzts2, Btrc, ENSMUSG00000114673, Fbxl15, Cuedc2, Sfr1, Xpnpep1, Gm30381, Add3, Mxi1, Gm10197, 4833407H14Rik, Smc3, Gm50402, Rbm20, Shoc2, Mir6715, Plekhs1, Gm32441, Vwa2, 1810018F18Rik,
Eno4, Prdx3, Zfp950, Fam171a1, Nmt2, Fam107b, Prpf18, Bend7, Sephs1, Echdc3, ENSMUSG00000087485, Sfmbt2, Gm13261, Pfkfb3, Gm37975, Rbm17, Il15ra, Fbh1, Trdmt1, Hacd1, Nebl, Skida1, ENSMUSG00000086340, Mllt10, Commd3,
Bmi1, Ptf1a, Enkur, Thnsl1, Il1rn, Gm13415, Nrarp, Anapc2, Ssna1, Sapcd2, Abca2, C8g, Fbxw5, Qsox2, Snapc4, Med22, Rpl7a, Gm23969, Surf2, Surf1, Slc2a6, Dbh, Brd3, Wdr5, Pierce1,
Gtf3c5, Ak8, Spaca9, Ddx31, Gtf3c4, Pkn3, ENSMUSG00000098794, Ptpa, Ier5l, ENSMUSG00000075416, Tor1b, BC005624, Usp20, Gpr107, D330023K18Rik, Exosc2, Plpp7, Prrc2b, Uck1, Niban2, Gm13523, Slc2a8, Gm24905, Traf1, Cntrl,
Mrrf, Rbm18, Gm13589, ENSMUSG00000082931, Nr6a1, Rpl35, Golga1, Zeb2, Acvr2a, Orc4, Mbd5, Epc2, Mmadhc, Gm13483, Nmi, Gm13521, Arl5a, A430018G15Rik, Arl6ip6, Prpf40a, Gpd2, ENSMUSG00000054181, Rbms1, Gm13593, Scn3a,
Csrnp3, Scn9a, Stk39, ENSMUSG00000109667, Ssb, Gorasp2, Gm26558, Itga6, Gm13746, Cdca7, Gm13664, Chrna1os, Chn1, Lnpk, ENSMUSG00000087205, Hoxd10, Nfe2l2, E030042O20Rik, Ift70a1, Prkra, Fkbp7, Cwc22, Neurod1, Nckap1, Nup35,
Tfpi, Ptpmt1, ENSMUSG00000091037, Arfgap2, Harbi1, Phf21a, Large2, Accsl, Hsd17b12, Ldlrad3, Slc1a2, Gm13869, Abtb2, Nat10, Qser1, Eif3m, Paupar, Mettl15, Bdnf, Platr8, ENSMUSG00000099470, Fam98b, 4930412B13Rik, Bmf, Knstrn,
Spint1, Ino80, Rpap1, Tmem87a, Ganc, Gm52968, Snap23, Mfap1b, Wdr76, Mfap1a, Slc28a2, Sema6d, Myef2, Dtwd1, Fam227b, Slc27a2, Usp8, Dusp2, Kcnip3, F830045P16Rik, Nop56, Ptpra, Dnaaf9, Gm14048, Pank2,
Rnf24, Prnp, Prn, Pcna, ENSMUSG00000087377, Fermt1, Tmx4, 4930545L23Rik, Platr3, Btbd3, Rpl26-ps5, Rbbp9, Xrn2, Nkx2-2, 6430503K07Rik, Foxa2, ENSMUSG00000099304, Gzf1, Cst3, Syndig1, Zfp1001, Apmap, Csnk2a1, Gm14164, Bcl2l1,
Pofut1, Plagl2, Mapre1, E2f1, Zfp341, ENSMUSG00000097602, Chmp4b, Raly, 2310005A03Rik, Itch, Acss2, Uqcc1, Spag4, Samhd1, Tti1, Rprd1b, Gm23925, Gm26003, Sack1d, ENSMUSG00000104628, Chd6, Gm45447, Ift52, Tox2, ENSMUSG00000053353,
Pkig, Wfdc2, Eppin, Ube2c, ENSMUSG00000086453, Snx21, Ctsa, Neurl2, Ncoa5, Zfp663, Gm11460, Zmynd8, ENSMUSG00000085274, Stau1, Rnf114, Adnp, Kcng1, Nfatc2, Gm14271, Mims2, Cass4, Rae1, ENSMUSG00000082641, Lama5, Rbbp8nl,
Gm14342, Birc7, Zbtb46, Pex2, Mrps28, ENSMUSG00000088229, C030034L19Rik, Zfp704, Ca3, Armc1, Mtfr1, Gm38324, Gm7558, Tmem212, Mecom, Mynn, Skil, Slc7a14, Zmat3, Mfn1, ENSMUSG00000106584, Gm29135, ENSMUSG00000084530, Mir1897, Sox2ot,
Gm42692, Mccc1, Mccc1os, Ccna2, Spry1, Gm42922, Gm42752, Plk4, Larp1b, ENSMUSG00000106000, ENSMUSG00000105297, Jade1, ENSMUSG00000103843, Gm29230, 4930577N17Rik, Elf2, Gm38200, Gm37261, Gm37229, Gm43805, Nhlrc3, Proser1, Dclk1, Gm42607, Selenot,
Rpl13-ps6, P2ry13, Rap2b, Gm37696, Arhgef26, Dhx36, Slc33a1, Vmn2r4, Ssr3, ENSMUSG00000048916, Ccnl1, Gm37305, Platr10, 6430573P05Rik, Tmem144, Glrb, Gm10710, Mnd1, Tmem154, Fbxw7, Dclk2, Arhgef11, ENSMUSG00000093230, 1700113A16Rik, Cct3,
Tsacc, Smg5, Pmf1, Slc25a44, Mir7011, Lmna, Gm37584, Ubqln4, Lamtor2, Arhgef2, Khdc4, Gm43714, Fdps, ENSMUSG00000105204, Scamp3, ENSMUSG00000097004, Gm15417, Flad1, Adar, Tpm3, Creb3l4, Gm16048, Snapin, S100a4, Sema6c,
Prune1, Mindy1, Cers2, ENSMUSG00000093424, Golph3l, Gm42671, Rprd2, BC028528, Aph1a, Ca14, Anp32e, Otud7b, Sf3b4, ENSMUSG00000097204, H3c15, ENSMUSG00000093507, ENSMUSG00000064796, Terc, ENSMUSG00000095260, ENSMUSG00000087610, Pias3, Rnf115, Polr3c, Bcl9, Chd1l,
Gm43075, Zfp697, Ptgfrn, Atp1a1, Gm43243, Casq2, Dennd2c, Gm43149, Hipk1, Gm15471, Dclre1b, Ap4b1, Gm43064, Tafa3, Wdr77, Atp5pb, Gm42890, Dram2, Cept1, Strip1, ENSMUSG00000078604, Cyb561d1, Sars1, Gpsm2, Vav3,
Gm17954, Rtca, Slc72a1, ENSMUSG00000106125, Frrs1, Gm43444, Alg14, ENSMUSG00000084674, Cnn3, A530020G20Rik, Gm43157, Gclm, ENSMUSG00000057359, Mir760, ENSMUSG00000105057, Bcar3, Gm43569, Usp53, ENSMUSG00000105233, Ank2, Neurog2, Gar1, Sec24b, Rpl34, Gm42997,
Lef1, Lef1os1, Cisd2, Ube2d3, Slc39a8, ENSMUSG00000104710, Dnajb14, Dapp1, Trmt10a, Mttp, Adh6a, Metap1, Bmpr1b, Pdlim5, Gbp3, Gbp2, Kyat3, Sh3glb1, Odf2l, Ccn1, ENSMUSG00000097183, Rpf1, ENSMUSG00000105407, Gipc2, 5730460C07Rik,
ENSMUSG00000099186, Sdr16c6, Sdcbp, Plekhf2, Trp53inp1, Pdp1, 1700123M08Rik, Tmem67, Mmp16, Rmdn1, ENSMUSG00000078772, Pnisr, Gm11916, Bach2, Casp8ap2, Lyrm2, Akirin2, Platr9, Aco1, Gm25637, Ube2r2, Ubap1, Kif24, Nudt2, Myorg,
Galt, Vcp, Pigo, Unc13b, Rusc2, Gba2, Rgp1, ENSMUSG00000086211, Zcchc7, Exosc3, ENSMUSG00000085876, Stra6l, Ccdc180, Tdrd7, Anks6, Col15a1, ENSMUSG00000087500, Tgfbr1, Gm12434, Erp44, Invs, Aldob, Rnf20, Lexis1, ENSMUSG00000087614,
Ctnnal1, Epb41l4b, Lpar1, ENSMUSG00000086470, Ugcg, ENSMUSG00000081755, Zfp37, Hdhd3, Alad, Pole3, 4933430I17Rik, Zfp618, Gm11250, Frem1, Gm12420, Ifne, Elavl2, ENSMUSG00000085835, Fggy, ENSMUSG00000082388, Patj, Dock7, E130102H24Rik, Gm12795, Gm12798,
Dnajc6, ENSMUSG00000084208, Prkaa2, ENSMUSG00000083780, Cyb5rl, Czib, Cpt2, Shisal2a, Gpx7, Txndc12, Kti12, Ttc39a, Cdkn2c, Faf1, Elavl4, Bend5, Spata6, Cmpk1, Stil, Tal1, Cyp4a29-ps1, Nsun4, ENSMUSG00000028698, ENSMUSG00000082592, Tmem69,
C530005A16Rik, Ccdc163, Mmachc, ENSMUSG00000098491, Zswim5, Plk3, ENSMUSG00000096280, Rnf220, ENSMUSG00000087228, Dmap1, Klf17, Kdm4a, Cdc20, Or13p10, Ccdc30, Foxo6, Nfyc, Exo5, Zfp69, ENSMUSG00000087307, Rhbdl2, ENSMUSG00000083104, Gnl2, Mrps15, Eva1b,
Mnmip1, AU040320, Ncdn, Tmem35b, Gjb3, ENSMUSG00000087470, Phc2, Yars1, S100pbp, Zbtb8a, Tssk3, Fam229a, Iqcc, Khdrbs1, Ptp4a2, Zcchc17, Snrnp40, ENSMUSG00000077323, Gm28872, Snora44, ENSMUSG00000064949, Snora16a, ENSMUSG00000080615, ENSMUSG00000105911, Rcc1,
Atp5if1, Gm12999, Eya3, Fgr, Rps6ka1, Hmgn2, Slc30a2, Pafah2, Tmem50a, Syf2, Clic4, Srrm1, Lypla2, Eloa, Luzp1, Tex46, Gm12986, Gm22180, Rcc2, ENSMUSG00000103366, ENSMUSG00000048406, Prdm2, ENSMUSG00000082779, Zfp933, Plod1,
Fbxo2, Exosc10, Dffa, Lzic, Nmnat1, Ctnnbip1, Gm24381, Gm16188, Rere, Gm13091, Per3, Vamp3, Plekhg5, Acot7, Hes3, Rpl22, Gm13645, ENSMUSG00000097871, ENSMUSG00000084987, ENSMUSG00000086810, Pex10, Faap20, Cfap74, Nadk, Ccnl2,
Mir200a, Mir200b, Perm1, Pex1, Rbm48, Cyp51, Cldn12, Gtpbp10, Adam22, Sema3c, Gm29254, Rsbn1l, A630072M18Rik, Ptpn12, Gm15421, 5031425E22Rik, Srpk2, Tomm7, Hycc1, Abcb8, Chpf2, Nub1, Prkag2, 1700096K18Rik, Xrcc2,
Dpp6, Il6, Selenoi, Mapre3, Agbl5, Preb, Gm9924, Mpv17, Ppm1g, Slc4a1ap, Supt7l, Gm43809, ENSMUSG00000092275, Fgfr3, ENSMUSG00000106896, Nelfa, Nicol1, Rnf4, Add1, Mir7036b, Slc75a1, Lrpap1, Trmt44, Afap1, Sorcs2,
Grpel1, 2210406O10Rik, Tbc1d14, D5Ertd579e, Mrfap1, Ppp2r2c, Gm20052, Rab28, Bod1l, Gm43184, Gm43183, Med28, ENSMUSG00000104342, Gm40304, Tbc1d19, Gm42481, Arap2, Pgm2, Gm15823, C030018K13Rik, Gm3716, ENSMUSG00000093029, Klf3, Tlr1, Tmem156,
Klhl5, Klb, Ube2k, N4bp2, ENSMUSG00000106978, ENSMUSG00000106768, Limch1, Phox2b, Kctd8, Guf1, ENSMUSG00000107291, Gnpda2, Commd8, Slain2, ENSMUSG00000052154, Gm42571, Fryl, Ociad1, Dcun1d4, Spata18, C78283, Snora26, Lnx1, ENSMUSG00000085657, Cracd,
ENSMUSG00000103529, Gm19060, Gm43057, Ythdc1, Ugt2a2, Utp3, Cox18, Gm9958, Ankrd17, Cxcl5, Odaph, Gm15710, Sdad1, Mir6415, Septin11, Gm43173, 2010109A12Rik, Ccni, Mrpl1, Gm33370, Gm33100, Bmp2k, Gm9484, Paqr3, Antxr2,
Gm42759, ENSMUSG00000098711, Lin54, Coq2, Mrps18c, Helq, Gm43511, Gpat3, ENSMUSG00000087611, Wdfy3, ENSMUSG00000106492, Ptpn13, Thoc2l, Gbp9, Lrrc8b, Zfp644, Gm28039, Ephx4, Gm42902, Dipk1a, Gm9850, Zfp1007, P2rx2, Ulk1, Crybb1,
Lhfpl7, Sgsm1, Alkbh2, Gltp, Tchp, Rnf10, Srsf9, ENSMUSG00000107353, ENSMUSG00000094377, ENSMUSG00000096243, Cit, Tmem233, Srrm4os, Srrm4, Med13l, Plbd2, Rph3a, Hectd4, Atxn2, Pheta1, ENSMUSG00000104719, Gm15842, P2rx4, ENSMUSG00000104830, Clip1,
Gm43797, Denr, Gtf2h3, Eif2b1, Ccdc92, Zfp664, Dhx37, Gm43752, Slc15a4, Gm43474, Gm42495, Fzd10os, Fzd10, Rimbp2, Zfp11, Nipsnap2, Chchd2l2, Kctd7, Clip2, Gm42884, ENSMUSG00000072573, Eln, ENSMUSG00000107318, Mettl27, 9030607J07Rik,
Wbscr25, Tbl2, Nsun5, Hip1, ENSMUSG00000094372, Ssc4d, Ift22, Fis1, Plod3, Znhit1, Vgf, Ufsp1, Actl6b, Mospd3, ENSMUSG00000105408, Agfg2, Ap4m1, Mcm7, Zfp68, Gm42815, Dnaaf5, ENSMUSG00000086873, Sun1, Mafk, Eif3b,
Ttyh3, Wipi2, Spdye4b, Rbak, Zdhhc4, ENSMUSG00000089889, Fam220a, Smim10l3, Lmtk2, Trrap, Arpc1a, Zkscan5, Zfp655, Cdk8, 4930573C15Rik, Lnx2, Gsx1, Mtus2, Hmgb1, Kl, ENSMUSG00000097321, Vps50, Casd1, Gm27018, ENSMUSG00000097669,
Dlx5, Mios, Thsd7a, Tmem106b, Tes, Gm15473, Cav1, Met, St7, Gm42852, ENSMUSG00000098570, ENSMUSG00000098791, Fezf1, Wasl, Pot1a, Grm8, Impdh1, Tspan33, Ahcyl2, Smkr-ps, Ube2h, 1700095J07Rik, Klhdc10, ENSMUSG00000086542, Mir29b-1,
Mir29a, Lncpint, 2210408F21Rik, Gm43293, Chchd3, ENSMUSG00000087613, Gm23435, Chrm2, 9330158H04Rik, Fmc1, 1700025N23Rik, Mrps33, Trbv12-1, Tcaf1, Cntnap2, Cul1, ENSMUSG00000052241, Ezh2, Rny3, Pdia4, Zfp212, Zfp775, Gimap9, Gimap5, Malsu1,
Tra2a, Gm32479, Nfe2l3, Hnrnpa2b1, Snx10, Skap2, Gm44077, ENSMUSG00000085412, Gm15050, ENSMUSG00000085696, Hoxa7, Hibadh, Gm24355, ENSMUSG00000087670, Nod1, Crhr2, Aqp1, Avl9, Kbtbd2, ENSMUSG00000108080, Vmn1r25, Gm43898, Atoh1, Smarcad1, Gm44060,
Gadd45a, E230016M11Rik, Rpia, Gm1070, Rmnd5a, Mrpl35, Usp39, Kcmf1, Gm44438, Pole4, Hk2, Pcgf1, Mogs, Wbp1, Gm44287, Tet3, Vax2os, ENSMUSG00000098591, ENSMUSG00000099263, Nagk, Paip2b, Gm10445, Exoc6b, ENSMUSG00000081669, Cct7,
Pradc1, Gm43588, Pcyox1, C87436, ENSMUSG00000101655, Gfpt1, Isy1, Hmces, Gm26636, Rpn1, ENSMUSG00000108010, Mgll, ENSMUSG00000097730, 4930512J16Rik, Txnrd3, Gm45901, Slc25a26, Uba3, Arl6ip5, Gm43067, ENSMUSG00000107558, ENSMUSG00000098674, Gm44101, Tada3, Arpc4,
Ttll3, Jagn1, Creld1, Ghrl, Gm44033, Atp2b2, Gm15082, Timp4, Tsen2, Raf1, ENSMUSG00000107994, Mbd4, Ift122, Tmcc1, ENSMUSG00000092625, Washc2, 9530062K07Rik, Zfp422, Zfp637, Zfp9, Dcp1b, Wnt5b, Fbxl14, Kdm5a, Tmem121b,
Cecr2, Gm4651, Pex26, Usp18, Apobec1, Vmn2r23, Ptpn6, Grcc10, Rnu7, Eno2, Tpi1, Ptms, ENSMUSG00000055818, ENSMUSG00000030337, Vwf, Gm10415, Tigar, Foxm1, Rhno1, Itfg2, Fkbp4, BC064078, Clec12a, ENSMUSG00000107694, Gm43982,
4933406J09Rik, Mansc1, Gprc5a, Gm29803, Aebp2, Gm44013, C2cd5, Etnk1, ENSMUSG00000087302, Sox5, Etfrf1, Dnai7, Lmntd1, Bhlhe41, Gm44086, 4930479D17Rik, Klhl42, Gm15763, Tmtc1, Ipo8, 2610017A05Rik, Caprin2, Sinhcaf, Gm10203, Etfbkmt,
Mir290a, Mir291a, Mir291b, Mir292, Mir292b, Mir290b, Mir295, Mir294, Mir293, Cnot3, ENSMUSG00000085039, Leng1, Gm15929, Rps9, Ttyh1, Kmt5c, Gm24537, Tmem238, U2af2, Gm45133, Zfp787, Gm45841, Gm36371, Gm45069, Zfp28,
Zscan18, Ube2m, Mzf1, Zfp541, Meis3, Dhx34, Bbc3, Sae1, Zc3h4, Tmem160, Arhgap35, Gm29443, Ap2s1, Slc1a5, Strn4, Fkrp, ENSMUSG00000109235, Gipr, Gpr4, Rtn2, ENSMUSG00000097266, Gm44698, Polr1g, Relb, Apoc1,
Tomm40, Zfp114, Zfp108, Zfp93, Cadm4, Irgq, Gm53033, Xrcc1, Dmrtc2, Lypd4, Pou2f2, Cic, Tmem145, Snrpa, Actmap, Coq8b, Rps16, ENSMUSG00000077711, Zfp36, Gm44710, Pak4, Samd4b, Fbxo27, Mrps12, Sars2,
Sirt2, Nfkbib, Rinl, Yif1b, Zfp790, Zfp420, Zfp27, Mir7668, Zfp383, Gm26920, Zfp566, Zfp382, Gm26810, Prodh2, Dmkn, Gm10640, Uba2, ENSMUSG00000086184, Kctd15, Gm12781, Rhpn2, ENSMUSG00000097509, Gm30684, Pop4, Gm28453,
Zfp619, Gm33989, ENSMUSG00000074903, AW146154, Gm20449, Gm44539, Ctu1, ENSMUSG00000108783, Klk1b7-ps, 1700028J19Rik, 2410002F23Rik, Gm28496, Emc10, Garin5a, Akt1s1, Tbc1d17, Mir707, Ptov1, Irf3, Bcl2l12, Rpl13a, Tead2, Snrnp70, Sack1e, Lmtk3,
Odad1, Gm45442, Saa3, Gtf2h1, Hps5, Tsg101, Tmem86a, Gm45474, Gm44969, Nipa1, Peg12, Klf13, Gm32633, Mir6416, Mphosph10, Mcee, Lrrc28, Pgpep1l, Arrdc4, Gm36633, 1700011C11Rik, Mctp2, Rgma, Gm44553, Gm44734,
Gm30459, Akap13, Gm44695, Klhl25, Gm44815, ENSMUSG00000108460, Gm45168, Mesp2, Idh2, Ngrn, Prc1, Blm, Wdr73, Sec11a, Pde8a, BC048679, Gm45088, Hdgfl3, Mex3b, ENSMUSG00000109383, A530021J07Rik, Stard5, Gm16638, Gm39043, Nox4,
Crebzf, Ddias, Prcp, Gab2, Alg8, Ndufc2, Kctd14, Clns1a, Rsf1os2, Capn5, ENSMUSG00000097749, Acer3, Thap12, ENSMUSG00000086477, Uvrag, Gm45185, Map6, Serpinh1, ENSMUSG00000097974, Ppme1, C2cd3, Dnajb13, Coa4, Arhgef17, ENSMUSG00000109171,
Arap1, Folr1, Anapc15, Numa1, Pgap2, Nup98, Rhog, Or51d1, Trim6, Trim34a, Trim12a, Smpd1, Tpp1, Dchs1, Ascl3, Sbf2, Ctr9, Eif4g2, Zbed5-ps, ENSMUSG00000085049, Tead1, ENSMUSG00000085945, 4930543E12Rik, Bmal1, Btbd10,
Far1, Psma1, Insc, Coq7, Gde1, Ccp110, Acsm5, Lyrm1, Vwa3a, Gm44661, Polr3e, Slc68a2, Cdr2, Mettl9, ENSMUSG00000053358, ENSMUSG00000053081, Usp31, Gm30717, Katnip, Gtf3c1, Sbk1, Nfatc2ip, Sh2b1, Tufm, Cln3,
Mapk3, Tmem219, Prrt2, Zfp747, Zfp747l1, Zfp764, Prr14, Srcap, 1700008J07Rik, Gm39090, Ctf1, Orai3, Stx4a, Bckdk, Kat8, Ate1, Gm44647, Plekha1, ENSMUSG00000086108, Gm44892, ENSMUSG00000109598, Glrx3, ENSMUSG00000110115, Gm16201, Sirt3,
Psmd13, Ifitm5, Ifitm2, Gm45717, Ifitm1, Rnh1, Taldo1, Gatd1, Cd151, Gm10575, Chid1, Krtap5-21, Syt8, LTO1, Bc1, Insr, Arhgef18, Zfp358, Mcoln1, Pnpla6, Trappc5, Gm45231, Map2k7, Gm49320, Snapc2,
Cers4, Zfp958, ENSMUSG00000109566, ENSMUSG00000108941, Gm45075, Gm45074, Arglu1, Mir7654, 4930453L07Rik, Irs2, Naxd, Ing1, ENSMUSG00000109772, Cdc16, Erich1, ENSMUSG00000074461, Cln8, ENSMUSG00000098322, BB014433, Xkr5, Gm21769, 2610005L07Rik, Defb1, Alg11, Ckap2,
Kat6a, Gm30692, ENSMUSG00000109237, Adam9, Tm2d2, Gm45411, Got1l1, Eif4ebp1, ENSMUSG00000109953, Rnf122, Pofut3, ENSMUSG00000097442, Dctn6, Dusp4, ENSMUSG00000054247, Gm34533, Eri1, Cldn23, Prag1, Lonrf1, Cnot7, Gm16192, Pcm1, Frg1, Fat1,
ENSMUSG00000110409, Mtnr1a, Sorbs2, Ccdc110, Cfap97, Acsl1, Cenpu, Casp3, Primpol, Irf2, Gm16675, Gm45481, Stox2, Rwdd4a, Trappc11, Ing2, ENSMUSG00000074357, Cdkn2aip, 1190028D05Rik, Spcs3, Gm34099, Gm23329, ENSMUSG00000045746, Palld, Ddx60,
Gm45418, Gm45345, 1700125H03Rik, Atp6v1b2, Slc18a1, Lzts1, ENSMUSG00000110514, Sugp1, Mau2, Borcs8, Rfxank, ENSMUSG00000079033, Tmem161a, Upf1, Crtc1, Klhl26, Uba52, Ssbp4, Jund, ENSMUSG00000080058, Kcnn1, ENSMUSG00000020887, Rpl18a, Nr2f6, Ano8,
Gtpbp3, Jak3, Hmgxb4, Tom1, Gm45822, Gm45285, Ttc29, Mmaa, ENSMUSG00000097174, Smad1, Inpp4b, Il15, Tbc1d9, ENSMUSG00000074228, Scoc, Pkn1, Ddx39a, ENSMUSG00000084682, Adgrl1, Asf1b, Gm10644, Rfx1, C330011M18Rik, Brme1, Cc2d1a,
Mir181c, Mir181d, Mir27a, Mir24-2, Mir23a, Gm26532, Mir3074-2, D8Ertd738e, ENSMUSG00000086067, Trmt1, G430095P16Rik, Nfix, Farsa, ENSMUSG00000003812, Rnaseh2a, ENSMUSG00000118643, Hook2, Vps35, Orc6, ENSMUSG00000084895, Mylk3, Neto2, Mir8109, Brd7, Sall1,
Tox3, Gm45640, Crnde, Gnao1, Gm30606, Nudt21, Ogfod1, Nup93, Cpne2, Psme3ip1, Rspry1, Dok4, Mmp15, Ndrg4, Cnot1, Slc38a7, Ciao2b, Phaf1, Elmo3, Tmem208, Fbxl9, Fhod1, Slc9a5, Lrrc36, Tppp3,
Zdhhc1, Slc12a4, Nfatc3, Smpd3, Cdh3, Utp4, Derpc, Cog8, Nip7, Terf2, Mir7075, ENSMUSG00000102271, Nfat5, Zfhx3, Txnl4b, Dhx38, Ist1, Atxn1l, Ap1g1, Phlpp2, Gm17344, Zfp612, Calb2, Mtss2, Ddx19a,
Pdpr, Zfp1, Adat1, Mon1b, Cmc2, Cenpn, Cmip, ENSMUSG00000110453, Gse1, Cox4i1, Emc8, Gm27021, Fbxo31, Trhr2, Piezo1, Cdt1, Mir7079, Tubb3, Dbndd1, Fam89a, Ntpcr, Mir1903, Gm45746, Zfp1006, Kbtbd3,
Aasdhppt, ENSMUSG00000094086, Pdgfd, Dcun1d5, Dync2h1, Mmp7, ENSMUSG00000110887, ENSMUSG00000074516, Gm20416, Yap1, Gm45494, Gm32014, Gm47564, Sesn3, Med17, ENSMUSG00000077614, Mir7650, Gm23455, Gm22579, Fbxl12, Ubl5, Ppan, S1pr2, Mrpl4, Pde4a,
Ilf3, ENSMUSG00000110915, Tmed1, Spc24, Swsap1, Ecsit, Elof1, ENSMUSG00000111856, Zfp599, Gm39307, Gm10701, Herpud2, Gm29642, Septin7, Gm15606, Ntm, Gm47677, 4930517E14Rik, ENSMUSG00000111468, Ets1, Dcps, Ccdc15, Or8b8, Or8b49, Zfp202,
Gramd1b, Mir100hg, Grik4, Arhgef12, Nectin1, Usp2, Rnf26, Gm26737, Gm49380, Hinfp, Hyou1, ENSMUSG00000111088, Gm47186, Ift46, Tmem25, Gm48702, Bace1, Pcsk7, Rnf214, Pafah1b2, Apoa1, Gm47153, Gm31816, Gm5617, Rbm7,
Zw10, ENSMUSG00000105991, Tmprss5, Plet1, Bco2, Il18, Sdhd, Timm8b, Fdxacb1, Cfap68, Hoatz, Pou2af2, Ddx10, 4930550C14Rik, Rab39a, Skic8, Ireb2, Ube2q2, Hmg20a, Gm47175, Imp3, Man2c1, Man2c1os, Neil1, Gm18996,
Cox5a, Mpi, Clk3, Arid3b, Ubl7, Tbc1d21, 1700072B07Rik, 4930461G14Rik, Cd276, ENSMUSG00000103486, Nptn, Pkm, Lrrc49, Tle3, ENSMUSG00000074256, Coro2b, Fem1b, Skor1, Map2k5, 2300009A05Rik, Gm16759, Gm36033, Smad6, Rpl4, Zwilch,
Dennd4a, ENSMUSG00000095738, Oaz2, Csnk1g1, Rps27l, Tpm1, Gm47110, Foxb1, ENSMUSG00000111043, Adam10, Gm16551, Gm20649, Arpp19, Mapk6, 4933433G15Rik, Tmod3, Gm47818, ENSMUSG00000111580, Fbxo9, Cilk1, Dppa5a, Myo6, ENSMUSG00000097241, Lca5, Ibtk,
ENSMUSG00000103715, Tbx18, ENSMUSG00000094179, ENSMUSG00000094263, Snhg5, Zfp949, Tmed3, Plscr1, Gm25417, Slc9a9, Pcolce2, Gm16127, Xrn1, ENSMUSG00000097777, Zbtb38, Copb2, ENSMUSG00000051074, Mrps22, ENSMUSG00000103452, Dbr1, Gm37314, Cep63, Anapc13, Amotl2, Gm28548,
Pik3r4, Wdr82, Poc1a, Tmem115, Nprl2, Cyb561d2, Rassf1, ENSMUSG00000102300, Ifrd2, Gm16343, ENSMUSG00000102324, Rbm5, Camkv, Gm37974, Amt, Gpx1, Gm37401, 1700102P08Rik, Gm49209, Celsr3, Uqcrc1, Plxnb1, Dhx30, Gm43127, Ccrl2,
Mir128-2, Pdcd6ip, Ubp1, Fbxl2, Trim71, ENSMUSG00000080848, Tgfbr2, Gm33460, Oxsr1, Acvr2b, 5830454E08Rik, ENSMUSG00000111533, Ss18l2, Snrk, Zkscan7, Exosc7, Zdhhc3, Sacm1l, Ppp2r3d, Gm47183, Gm26401, Syp, Praf2, Tfe3, Pqbp1,
Timm17b, Psmb6-ps, Gm6787, Rbm3, Rbm3os, Ftsj1, Rpgr, Ddx3x, Fundc1, Jade3, Ndufb11, Rbm10, Usp11, Elk1, Zfp182, Zfp300, Lonrf3, Rpl39, Cul4b, Elf4, Firre, Hprt1, Plac1, Mospd1, Mmgt1,
Magec2, Dusp9, Idh3g, Ssr4, Avpr2, Atp6ap1, Ikbkg, Fam3a, Prkx, Nr0b1, Amer1, Eda2r, Yipf6, Igbp1, Snx12, Med12, Gjb1, Ogt, Pin4, Chic1, Tsix, ENSMUSG00000083502, ENSMUSG00000103697, Rlim, Abcb7,
Cypt2, Pgk1, Hmgn5, Sh3bgrl, Dach2, Nap1l3, Tmem35a, Cenpi, Gla, Hnrnph2, Armcx4, B230119M05Rik, Armcx1, Mid2, Gm15067, Lrch2, Apex2, ENSMUSG00000081331, Ribc1, Smc1a, Cypt3, Nbdy, Klhl34, Gm15201, Fancb,
Mospd2, ENSMUSG00000087677
